Gene set: QPRT
Species: Homo sapiens
Database: Enrichr library BioPlex 2017
Set type: proteins that physically interact with the named protein or belong to its complex
Resource: http://bioplex.hms.harvard.edu/

Genes (30):
EIF4G3, SATB1, SRCAP, TRIM24, ACTR6, RAVER2, SCAF4, IRF2BP1, PER1, SF3A2, SF3A1, TRAF3IP2, CRY1, ARID1B, CRY2, ADNP, ZMYM6, SATB2, GATAD2B, TRIM33, PRRC2C, PIK3C2A, SF3A3, NPL, PATL1,
EIF4G2, BCOR, SMARCD2, TBL1XR1, VPS72
